GO term: ErbB-2 class receptor binding
Species: Bos taurus
Database: Gene Ontology annotations
Description: Binding to a protein-tyrosine kinase receptor Neu/ErbB-2/HER2.
Identifier: GO:0005176
Synonyms: HER2 receptor binding; Neu receptor binding
Parent terms: is a signaling receptor binding
Aspect: molecular function
Evidence codes: IEA electronic annotation; ISS sequence or structural similarity

Genes annotated directly (1):
- CDK5 (cyclin dependent kinase 5): enables, IEA; ISS
